Organism: Candida tropicalis MYA-3404
Source: Gene Ontology annotations
Aspect: biological process
Evidence codes: IEA electronic annotation

Genes annotated directly (1):
- GPX3 (Gpx3p): acts upstream of or within, IEA

GO term: peptidyl-cysteine oxidation
The oxidation of peptidyl-cysteine to peptidyl-L-cysteine sulfinic acid or peptidyl-L-cysteine sulfenic acid.
Identifier: GO:0018171
Parent terms: is a protein oxidation
